Organism: Homo sapiens
Source: Enrichr library Rummagene transcription factors
Set type: gene sets mined from supplementary tables of open-access papers
Resource: https://rummagene.com/

Genes (495):
ABHD3 ACKR5 ADAMTS3 ADGRG1 AFAP1L1 AFP AGPAT3 AHSP ALG12 ALK ALKBH4 ANKHD1 ANKHD1-EIF4EBP3 ANP32A ANP32CP ANXA3 ANXA4 APOBEC3B APOBEC3D APOBEC3F APOBEC3G APOBEC3H APOC1 AQP12A AQP12B
ARFGEF2 ARHGAP11A ARHGAP18 ARL3 AS3MT ASGR1 ASPHD1 ATAT1 ATG2B ATP7A ATXN7L2 B3GNT8 B4GALT6 BACH1 BATF3 BBIP1 BCLAF3 BEX1 BEX2 BFSP1 BMP8A BMP8B BRD4 BRICD5 BUB1
C1QTNF9 C1QTNF9B CABLES2 CADM1 CAPN12 CBX2 CCAR1 CCDC88A CCNE2 CCNJL CD79B CDC25A CDC25C CDCA2 CDH15 CDH20 CDKAL1 CDKN1C CDT1 CENPQ CENPU CEP128 CEP57 CEP85L CFAP141
CFD CHD2 CIB2 CIP2A CISD3 CITED4 CLDN20 CLN6 CMTR1 CNGB1 COL17A1 COL4A5 COPS2 COX11 CPNE2 CPSF6 CRNKL1 CTSL CTSV CUX1 CYB5R5 CYTL1 DAB2IP DCLK2 DCUN1D2
DDB2 DDI2 DDX11 DDX11L8 DDX12P DDX54 DEF6 DEPDC1B DHFR DHFR2 DHRS13 DIO2 DLG3 DLL3 DNAJC11 DNAJC2 DSC3 DYDC2 E2F1 EAF2 EIF4E ELF3 EPC1 ERCC6L ESPL1
ETHE1 ETV4 EXO1 EXOG EYA3 F12 FABP4 FAM161A FAM162A FAM204A FAM229B FAM53A FANCB FANCC FANCI FAT3 FAT4 FBXO2 FCHO2 FOXK2 FPGS FRA10AC1 FRAS1 FRMD5 FRZB
FUBP1 FUOM FZD6 FZD9 FZR1 GABBR1 GADD45GIP1 GALNT16 GALNT3 GALNT6 GAN GCA GINS4 GIPC3 GMIP GPANK1 GPATCH2L GPD2 GPM6A GPR3 GPR37 GPRC5A GPRC5C GPSM3 GRM2
GTPBP2 GULP1 H1-1 H2BC5 H4C1 H4C11 H4C12 H4C13 H4C14 H4C15 H4C16 H4C2 H4C3 H4C4 H4C5 H4C6 H4C8 H4C9 HASPIN HBQ1 HDAC4 HDLBP HECA HEXD HGH1
HHEX HMGN3 HOMER1 HSF2BP HSPA4L IGF2BP1 IGF2BP3 IGFBPL1 IGHMBP2 IL1B IL1RAPL1 INSM1 IPPK ISL1 KANK3 KBTBD3 KBTBD8 KCNQ2 KIF4A KIF4B KLF3 KMT5C KRT8 LAMB3 LCP1
LETM2 LIFR LIG4 LIPG LMF1 LMTK3 LPAR3 LRP12 LRP6 LRRC45 LYSMD3 LZTS1 MAF MAP2K6 MAPKBP1 MARK2 MATCAP1 MCAM MCMBP MCTS1 MDN1 MECR MED17 MEGF9 METTL2A
METTL2B METTL6 MFHAS1 MIX23 MLF1 MPP4 MRTFB MSH2 MSI2 MSL2 MTCL1 MTHFR MTHFSD MXD3 MYBL1 MYLIP NACAD NAGA NANOS1 NBEAL2 NCMAP NDUFA5 NDUFAF8 NEURL4 NFKBIE
NLK NPW NSD2 NUP58 NXPE3 OBI1 OTUB2 OTUD3 OVCA2 PARD6G PARP11 PCDHB10 PCDHB9 PDE4D PDGFRL PDP1 PDP2 PDXK PELI2 PFDN4 PGGT1B PI4KA PIM2 PIP5K1A PKMYT1
PKN3 PLAAT1 PLEKHA5 PLS1 PLXNA2 PLXNB1 PLXNB3 PMAIP1 PMS1 PNMA3 POLM POLR2K PPAN PPAN-P2RY11 PPIB PPIF PPM1H PPP1R15B PPP1R26 PRIM2 PRKACB PRKCZ PRR7 PSTK PTGER1
PTN PTPN3 PTPRT PWP2 RAB11FIP1 RAB15 RAB33B RAB36 RAC3 RAD54L RAD9A RAMP2 RANBP9 RANGRF RECQL4 REEP2 REST REV3L RGS20 RND2 RNF112 RNF128 RNF144A RNF152 RPS6KA1
RPS6KA5 RTF1 RTL5 RUMY1 RUMY2 RUMY3 RUMY4 SAMD14 SAPCD2 SBK1 SBNO1 SCLT1 SEC61A2 SEMA4C SENP3 SEPTIN7 SFXN2 SKA3 SLC22A5 SLC25A29 SLC27A5 SLC29A1 SLC39A13 SLC40A1 SLC43A1
SLC45A3 SLC5A10 SLC5A12 SLC66A1 SLC6A8 SLC7A2 SLC7A3 SLC9A5 SMC6 SMCP SMDT1 SMIM8 SMPD2 SMPD4 SNRPE SOCS7 SORD SOX11 SPAG5 SPATA4 SPN SPOPL SRSF11 ST6GAL1 STARD8
STK32B STOX2 STRBP SUMO1 SWT1 SYNGR1 TCF19 TDP2 TEDC1 TEDC2 TFAP2A TGFB2 THAP3 THAP4 TIPE1 TKFC TLE3 TLNRD1 TMEM156 TMEM161A TMEM191B TMEM191C TMEM25 TMEM53 TMSB15A
TMTC4 TOE1 TOGARAM1 TOM1L1 TPGS1 TRAF2 TRAF3 TRIM43 TRIM43B TRIM49 TRIM49B TRIM49C TRIM49D1 TRIM49D2 TRIM51 TRIM51G TRIM64 TRIM64B TRIM64C TRIM77 TRMT2A TRNAU1AP TSEN54 TTC33 TTLL11
TTLL4 TUBA3C TUBA3D TUBD1 UACA UBE3D UBOX5 UBQLN3 UBXN11 UCP2 VGF VPS50 WASHC4 WFDC3 WNK3 YJU2 YKT6 YLPM1 YTHDC2 ZBTB11 ZBTB2 ZBTB7B ZBTB8A ZFP1 ZFP30
ZKSCAN5 ZNF202 ZNF235 ZNF286A ZNF286B ZNF296 ZNF429 ZNF606 ZNF608 ZNF664 ZNG1A ZNG1B ZNG1C ZNG1E ZNG1F ZSCAN25 ZSCAN5A ZSCAN5B ZSCAN5C ZSCAN5DP

Gene list: PMC8481886-Table 1.xlsx-A subsets-iMSC Fetal MSC UC MSC MSC
Study: PMC8481886
